Organism: Homo sapiens
Source: Harmonizome
Gene-disease associations curated from genetic association studies

focal dystonia: DRD5
  A dystonia that is localized to a specific part of the body. (Human Disease Ontology, DOID_0050836)
bulimia: COMT, ESR2, GHR, HTR2A, SLC6A3, SLC6A4
  A form of anomalous eating behavior characterized by binge eating is followed by self-induced vomiting or other compensatory behavior intended to prevent weight gain (purging, fasting or exercising or a combination of these). (Human Phenotype Ontology, HP_0100739)
refractive errors: MET
bronchopulmonary aspergillosis: SFTPA1, SFTPA2
  disease cluster belonging to disease group unknown (Genetic Association Database)
delta9-tetrahydrocannabinol: CYP2C9, CYP3A5, SLCO1B1
  disease cluster belonging to disease group pharmacogenomic (Genetic Association Database)
lymphocyte count: PRKAA2, S100B
  A quantification of lymphocytes in blood. (Experimental Factor Ontology, EFO_0004587)
adenomatous polyposis coli; cell transformation, neoplastic: APC
  disease cluster belonging to disease group cancer (Genetic Association Database)
neurofibromatosis 1: CDK17, CDKN2A, NF1, XK
major trauma: IL10, IL1B, NR3C1
  disease cluster belonging to disease group other (Genetic Association Database)
nijmegen breakage syndrome: NBN
  OMIM mapping confirmed by DO. [SN]. (Human Disease Ontology, DOID_7400)
spina bifida occulta: MTHFR
  The closed form of spina bifida with incomplete closure of a vertebral body with intact overlying skin. (Human Phenotype Ontology, HP_0003298)
candidiasis: CYBA, FCGR2A, FCGR3A, FCGR3B, IL4, MBL2
  An opportunistic mycosis that involves fungal infection of the mouth, throat, skin, scalp, vagina, fingers, nails, bronchi, lungs, heart and brain by Candida species, of which Candida albicans is the most common. Systemic Candida infections are usually confined to severely immunocompromised persons. (Human Disease Ontology, DOID_1508)
keloid: FOXL2, NEDD4, TP53
  A tough heaped-up scar that rises quite abruptly above the rest of the skin. It is irregularly shaped and tends to enlarge progressively. Keloids arise when there is too much collagen formed in the dermis during the repair of connective tissue. (BRENDA Tissue and Enzyme Source Ontology, BTO_0003669)
phenylalanine: ATP2B2
spontaneous chromosomal instability: BRCA2
  disease cluster belonging to disease group other (Genetic Association Database)
cholestasis, intrahepatic; pregnancy complications; pruritus: ABCB4
  disease cluster belonging to disease group metabolic (Genetic Association Database)
ataxia-telangiectasia: ATM
  OMIM mapping confirmed by DO. [SN]. (Human Disease Ontology, DOID_12704)
er negative: CCND1, DNMT3A
  disease cluster belonging to disease group cancer (Genetic Association Database)
mathematics ability: NRCAM
  disease cluster belonging to disease group other (Genetic Association Database)
polymylagia rheumatica: IL1RN
  disease cluster belonging to disease group immune (Genetic Association Database)
gingivitis: IL10, IL18, IL1A, IL1B, IL1RN, MMP9
sulphamethoxazole hypersensitivity: CYP2C9, GSTM1, GSTP1, GSTT1, NAT2
  disease cluster belonging to disease group pharmacogenomic (Genetic Association Database)
thromboembolic disease: HFE
  The formation of a blood clot inside a blood vessel that subsequently travels through the blood stream from the site where it formed to another location in the body, generally leading to vascular occlusion at the distant site. (Human Phenotype Ontology, HP_0001907)
docetaxel elimination: ABCB1, ABCC2, CYP3A4, CYP3A5, SLCO1B3
  disease cluster belonging to disease group pharmacogenomic (Genetic Association Database)
paraganglioma: SDHB, SDHC, SDHD
  Xref MGI. (Human Disease Ontology, DOID_0050773)
impotence, vasculogenic: MTHFR
cyclophosphamide: HLA-A, HLA-B, HLA-C, HLA-DRB1
  A phosphorodiamide that is 1,3,2-oxazaphosphinan-2-amine 2-oxide substituted by two 2-chloroethyl groups at the amino nitrogen atom. (Chemical Entities of Biological Interest Ontology, CHEBI_4027)
gout; hyperuricemia: ABCG2, SLC17A3, SLC22A12, SLC2A9, TNF
  disease cluster belonging to disease group metabolic (Genetic Association Database)
cholestasis;: ABCB4
polycystic ovarian disease: INSR
  A complex disorder characterized by infertility, HIRSUTISM; OBESITY; and various menstrual disturbances such as OLIGOMENORRHEA; AMENORRHEA; ANOVULATION. Polycystic ovary syndrome is usually associated with bilateral enlarged ovaries studded with atretic follicles, not with cysts. The term, polycystic ovary, is misleading. (Experimental Factor Ontology, EFO_0000660)

Collection: GAD Gene-Disease Associations
